# Ostf1

Organism: Mus musculus
Source: miEAA, miRTarBase mature

microRNAs (15):
mmu-miR-1195 mmu-miR-1199-5p mmu-miR-139-5p mmu-miR-298-5p mmu-miR-3082-5p mmu-miR-3089-5p mmu-miR-363-5p mmu-miR-494-3p mmu-miR-5135 mmu-miR-665-3p mmu-miR-706 mmu-miR-709 mmu-miR-759 mmu-miR-804 mmu-miR-876-5p
